Gene list: regulation of mitotic cell cycle (GO:0007346)
Species: Caenorhabditis elegans
Database: WormEnrichr library GO Biological Process 2018
Set type: genes annotated to a Gene Ontology biological process

Genes (76):
atx-2, B0198.3, C01C4.3, cdc-25.1, cdc-25.2, cdc-25.3, cdc-25.4, cdk-1, cdk-11.1, cdk-11.2, cdk-8, cdkr-3, cks-1, cst-1, cst-2, cul-1, cya-1, cya-2, cyb-1, cyb-2.1, cyb-2.2, cyb-3, cyd-1, cye-1, dsh-1,
dsh-2, dyf-18, figl-1, flr-4, gad-1, gck-1, gck-2, gck-3, gck-4, gsk-3, jkk-1, kin-18, kin-19, klp-7, lin-35, lmn-1, max-2, mek-1, mek-2, mes-1, mig-14, mig-15, mig-5, mkk-4, mom-1,
mom-5, mtk-1, npp-13, npp-3, pab-1, pak-1, pak-2, par-5, rcq-5, sek-1, sek-3, sek-4, sek-5, sek-6, strd-1, szy-20, T12C9.7, taf-10, taf-4, taf-9, tbg-1, uri-1, W05G11.2, xpb-1, Y71G12B.27,
zyg-1
